# FOXP2 (forkhead box P2)

Organism: Homo sapiens
Source: ChEA3 tissue library, lymphatic
Content: genes co-expressed with the factor in samples of this tissue

Co-expressed genes (300):
PDE1A, PLCXD3, GLRB, ACKR4, FMOD, PDGFC, PLA2G4A, SELP, ENTREP1, PTCHD3, GDF3, MMP27, RAMP3, ABCA10, NRN1, AC003682.17, CYP4X1, IL33, CTSK, RIPPLY2, APOD, RASSF9, XG, DNAJC5G, TMEM252,
OSR2, GLT8D2, PLN, OGN, CCN5, GSTM5, PLA1A, VEGFD, SNCG, RAMP2, MFAP4, LHFPL6, ANKRD29, CXCL2, HMGB3P10, KITLG, OMD, DCAF12L2, C1orf54, ADGRL3, DBX2, GPC3, HOXC10, HMGCLL1, SNCAIP,
CPXM2, TMOD1, PDGFRL, CRTAP, RAPGEF4, CYBRD1, RPL31P57, TUBAL3, HERC2P9, DTNA, PDLIM3, CHRDL1, NXPH3, COX7A1, CFL2, TRIM54, SGK1, NMNAT2, SCARA3, PDGFD, ECM2, FAM229B, GALNT15, SGCE, MSRB3,
NEXN, CFD, CRTAC1, ANGPTL5, VIT, RNF180, PI16, KLF4, HSPB2-C11orf52, HAS3, GDF10, ANGPTL1, ZIC4, DPYSL3, PRKAA2, MEOX2, FHL5, TCEAL1, RAB23, MFAP5, PGM5, DNAJC18, TCEAL7, CAP2, RCAN2,
SFRP1, ABCA9, CYYR1, LRRC70, KLF11, RP11-481H12.1, CPE, RP11-145O15.2, TCEAL4, NUDT4, IGFBP6, LGALS3, TPPP3, HIGD1AP11, MYOC, ARHGEF37, RAB9B, ADAM33, FXYD1, CASQ2, HOXD8, DSTN, SMOC2, LGI4, PRELP,
ZNF423, FILIP1L, DBNDD2, OLFML3, SBSPON, FAXDC2, PLA2G5, DCN, RUNX1T1, HNMT, PLAAT1, CLIC2, RPL9P31, FHL1, ALDH1A2, IRAG1, SOX7, PTGIS, DMRT3, HRCT1, MYLKP1, TMEM47, COPZ2, NDUFS4, ARL2,
SCN3B, ABCA8, ACTA2, ESD, CXCL14, CPQ, PALMD, HSPB2, SMIM10, EBF2, PER3, EDIL3, PARD6G, LDB3, OSBPL1A, HES1, GGTA1P, ROBO3, GAS1, RERG, PALM, EN1, FAM13C, SPEG, SORBS1,
CKMT2, PDE5A, TMEM35A, TTLL7, ACKR3, CSGALNACT1, GINM1, RADIL, HSPB3, FAM180B, AC018738.2, PTGS2, RP11-399E6.2, GUCY1A1, MAOB, SLMAP, PLAC9, TGFA, PPP1R14A, SLC41A3, PDZRN3, MYLK, PLPPR4, CHMP3, HTR2B,
PCDHB4, BCL2L2, PCDHB7, GSC, TCEAL3, OXGR1, RASSF10, LMOD1, SUN1, FOXC1, MXRA8, ANGPTL2, HOXD9, DOK5, CNN1, IER3, LAPTM4A, RNF112, ZSCAN4, MYOCD, LNP1, CTHRC1, MGP, SCARA5, OLFML1,
NPTN, CRYAB, CDON, S100A13, CLEC3B, TRPC4, NDNF, FILIP1, AOC3, TPM2, ADCY4, NTS, SLC35A1, ARLN, RASL12, PLCD3, AC092718.1, KRT16P6, ITGB4, CTSF, CPED1, DYNLT5, HOXA10-HOXA9, TSPAN7, ECSCR,
RP11-64K12.1, RPE65, C1QTNF7, ANO1, ATP1A2, GNAL, CDK15, SELENOM, COXFA4, TMEM100, RP11-345J13.1, NIPAL2, NTSR2, CCDC3, MYL6, HLF, LRRN4CL, MPP7, PHLDB2, HERC2P2, CLU, ASPN, COLEC12, RP11-136C24.3, CTC-232H10.1,
BAG2, DYNC1I1, TNXB, KANK2, ZFYVE21, RP11-834C11.12, TCEAL9, DAB1, AC013461.1, SOD3, PLEKHH2, PODN, LRIG3, ADGRA2, SHOX2, NOVA1, PRRX1, CSRP1, DES, RP11-310K10.1, EGR1, SEPTIN5, C1QTNF2, SH3BGR, RP1-278E11.3
